Organism: Homo sapiens
Source: miEAA, GO Annotations indirect mature

microRNAs (413):
hsa-miR-125a-3p, hsa-miR-6502-5p, hsa-miR-186-3p, hsa-miR-4526, hsa-miR-4522, hsa-miR-5193, hsa-miR-6077, hsa-miR-6129, hsa-miR-548c-5p, hsa-miR-4256, hsa-miR-221-3p, hsa-miR-1911-5p, hsa-miR-4723-5p, hsa-miR-1298-3p, hsa-miR-6800-5p, hsa-miR-374b-3p, hsa-miR-17-5p, hsa-let-7b-5p, hsa-miR-3649, hsa-miR-1234-3p, hsa-miR-6785-5p, hsa-miR-581, hsa-miR-6750-5p, hsa-miR-6730-3p, hsa-miR-6825-5p,
hsa-miR-548ab, hsa-miR-329-3p, hsa-miR-4666a-5p, hsa-miR-6783-3p, hsa-miR-4645-5p, hsa-miR-92a-1-5p, hsa-miR-548f-5p, hsa-miR-548t-5p, hsa-miR-892c-5p, hsa-miR-215-5p, hsa-miR-5187-5p, hsa-miR-6769b-5p, hsa-miR-6793-5p, hsa-let-7c-5p, hsa-miR-4644, hsa-miR-548as-5p, hsa-miR-31-3p, hsa-miR-548an, hsa-miR-520d-3p, hsa-miR-3155a, hsa-miR-4643, hsa-miR-5701, hsa-miR-652-3p, hsa-miR-296-3p, hsa-miR-184,
hsa-miR-4776-5p, hsa-miR-204-5p, hsa-miR-520c-3p, hsa-miR-628-3p, hsa-miR-382-5p, hsa-miR-4700-5p, hsa-miR-7162-5p, hsa-miR-520b-3p, hsa-miR-1255a, hsa-miR-3942-5p, hsa-miR-519c-3p, hsa-miR-2115-5p, hsa-miR-4703-5p, hsa-miR-3620-3p, hsa-miR-1910-3p, hsa-miR-520h, hsa-miR-6742-3p, hsa-miR-4667-5p, hsa-miR-516a-3p, hsa-miR-302c-5p, hsa-miR-4328, hsa-miR-3192-5p, hsa-miR-149-3p, hsa-miR-548a-5p, hsa-miR-3606-3p,
hsa-miR-548aq-5p, hsa-miR-519b-3p, hsa-miR-1286, hsa-miR-6889-3p, hsa-miR-93-5p, hsa-miR-4766-3p, hsa-miR-302a-3p, hsa-miR-4420, hsa-miR-130b-3p, hsa-miR-424-5p, hsa-miR-1228-3p, hsa-miR-5685, hsa-miR-149-5p, hsa-miR-5688, hsa-miR-548au-5p, hsa-miR-186-5p, hsa-miR-145-3p, hsa-miR-6130, hsa-miR-16-2-3p, hsa-miR-512-3p, hsa-miR-411-5p, hsa-miR-4744, hsa-miR-3918, hsa-miR-19b-3p, hsa-miR-4719,
hsa-miR-218-5p, hsa-miR-602, hsa-miR-195-3p, hsa-miR-16-5p, hsa-miR-4722-5p, hsa-miR-484, hsa-miR-192-5p, hsa-miR-425-5p, hsa-miR-3666, hsa-miR-7111-5p, hsa-miR-3120-3p, hsa-miR-154-5p, hsa-miR-330-3p, hsa-miR-1193, hsa-miR-6777-5p, hsa-miR-937-5p, hsa-miR-26b-5p, hsa-miR-4295, hsa-miR-362-3p, hsa-miR-18a-5p, hsa-miR-92b-5p, hsa-miR-1343-5p, hsa-let-7e-5p, hsa-miR-6781-5p, hsa-miR-1827,
hsa-miR-520g-3p, hsa-miR-6856-5p, hsa-miR-548p, hsa-miR-758-3p, hsa-miR-4525, hsa-miR-4728-5p, hsa-miR-4739, hsa-miR-578, hsa-miR-3680-3p, hsa-miR-495-3p, hsa-miR-301b-3p, hsa-miR-4282, hsa-miR-6132, hsa-miR-548ak, hsa-miR-6822-3p, hsa-miR-1321, hsa-miR-223-5p, hsa-miR-2277-3p, hsa-miR-944, hsa-miR-5008-3p, hsa-miR-548ae-5p, hsa-miR-4665-5p, hsa-miR-548e-5p, hsa-miR-764, hsa-miR-6731-5p,
hsa-miR-15a-5p, hsa-miR-4510, hsa-miR-3921, hsa-miR-21-5p, hsa-miR-548aj-5p, hsa-miR-1255b-5p, hsa-miR-491-3p, hsa-miR-5692a, hsa-miR-152-3p, hsa-miR-150-5p, hsa-miR-654-5p, hsa-miR-130a-3p, hsa-miR-6856-3p, hsa-miR-3133, hsa-miR-548o-5p, hsa-miR-125b-5p, hsa-miR-124-3p, hsa-miR-4785, hsa-miR-548az-5p, hsa-miR-19a-3p, hsa-miR-4495, hsa-miR-1301-5p, hsa-miR-20b-5p, hsa-miR-6797-5p, hsa-miR-505-3p,
hsa-miR-520e-3p, hsa-miR-519d-3p, hsa-miR-302e, hsa-miR-3934-5p, hsa-miR-4799-5p, hsa-miR-412-3p, hsa-miR-548k, hsa-miR-107, hsa-miR-5002-5p, hsa-miR-548w, hsa-miR-99a-5p, hsa-miR-4306, hsa-miR-548g-5p, hsa-miR-29a-3p, hsa-miR-519a-3p, hsa-miR-6751-5p, hsa-miR-421, hsa-miR-148b-3p, hsa-miR-101-3p, hsa-miR-195-5p, hsa-miR-548am-5p, hsa-miR-4705, hsa-miR-1263, hsa-miR-3660, hsa-miR-4441,
hsa-miR-6737-3p, hsa-miR-7-2-3p, hsa-miR-33b-5p, hsa-miR-548v, hsa-miR-646, hsa-miR-761, hsa-miR-548x-5p, hsa-miR-5094, hsa-miR-6852-5p, hsa-miR-6755-3p, hsa-miR-7-1-3p, hsa-miR-6804-5p, hsa-miR-4690-3p, hsa-miR-15b-5p, hsa-miR-1207-5p, hsa-miR-6792-5p, hsa-miR-8054, hsa-miR-6511b-5p, hsa-miR-4756-5p, hsa-miR-3150a-3p, hsa-miR-8485, hsa-miR-548c-3p, hsa-miR-3690, hsa-miR-302b-3p, hsa-miR-6778-3p,
hsa-miR-34c-3p, hsa-miR-590-5p, hsa-miR-4270, hsa-miR-3619-3p, hsa-miR-373-3p, hsa-miR-6777-3p, hsa-miR-3940-5p, hsa-miR-548d-5p, hsa-miR-582-5p, hsa-miR-129-5p, hsa-miR-7107-5p, hsa-miR-3664-5p, hsa-miR-497-5p, hsa-miR-3908, hsa-miR-5698, hsa-miR-8081, hsa-miR-6895-5p, hsa-miR-548n, hsa-miR-559, hsa-miR-6822-5p, hsa-miR-873-5p, hsa-miR-3155b, hsa-miR-7109-5p, hsa-miR-6511a-5p, hsa-miR-3613-3p,
hsa-miR-372-3p, hsa-miR-126-5p, hsa-miR-6795-5p, hsa-miR-513a-3p, hsa-miR-374a-5p, hsa-miR-376a-3p, hsa-miR-4308, hsa-miR-200a-3p, hsa-miR-301a-3p, hsa-miR-6125, hsa-miR-382-3p, hsa-miR-548b-5p, hsa-miR-6763-5p, hsa-miR-548h-5p, hsa-miR-671-5p, hsa-miR-30d-5p, hsa-miR-802, hsa-miR-132-3p, hsa-miR-4668-3p, hsa-miR-4653-5p, hsa-miR-4803, hsa-miR-506-5p, hsa-miR-4314, hsa-miR-548bb-5p, hsa-miR-106b-5p,
hsa-miR-222-3p, hsa-miR-513c-3p, hsa-miR-4509, hsa-miR-576-5p, hsa-miR-6870-5p, hsa-miR-302c-3p, hsa-miR-516b-3p, hsa-miR-3121-3p, hsa-miR-148a-3p, hsa-miR-548av-5p, hsa-miR-4714-5p, hsa-miR-5010-5p, hsa-miR-548l, hsa-miR-3144-5p, hsa-miR-20a-5p, hsa-let-7d-5p, hsa-miR-8087, hsa-miR-526b-3p, hsa-miR-466, hsa-miR-1184, hsa-miR-623, hsa-miR-524-5p, hsa-miR-548ay-5p, hsa-miR-187-5p, hsa-miR-6883-5p,
hsa-miR-4507, hsa-miR-4699-3p, hsa-miR-204-3p, hsa-miR-9-5p, hsa-miR-8089, hsa-miR-548j-5p, hsa-miR-6754-3p, hsa-miR-10b-3p, hsa-miR-454-3p, hsa-miR-4673, hsa-miR-548aw, hsa-miR-627-5p, hsa-miR-6832-3p, hsa-miR-325, hsa-miR-510-3p, hsa-miR-6165, hsa-miR-106a-3p, hsa-miR-6794-5p, hsa-miR-92a-2-5p, hsa-miR-548ad-5p, hsa-miR-6747-3p, hsa-miR-30a-5p, hsa-miR-106a-5p, hsa-miR-33a-5p, hsa-miR-6827-5p,
hsa-miR-185-5p, hsa-miR-605-3p, hsa-miR-5089-5p, hsa-miR-3910, hsa-miR-4716-3p, hsa-miR-5589-5p, hsa-miR-4682, hsa-miR-3197, hsa-miR-302d-3p, hsa-miR-625-5p, hsa-miR-548y, hsa-miR-3691-3p, hsa-miR-6835-3p, hsa-miR-548i, hsa-miR-583, hsa-miR-6873-5p, hsa-miR-6769a-5p, hsa-miR-498-5p, hsa-miR-98-5p, hsa-miR-3619-5p, hsa-miR-4524a-3p, hsa-miR-8069, hsa-miR-504-5p, hsa-miR-6820-5p, hsa-miR-29c-3p,
hsa-miR-95-5p, hsa-miR-6889-5p, hsa-miR-586, hsa-miR-3616-3p, hsa-miR-6838-5p, hsa-miR-8055, hsa-miR-1275, hsa-miR-6719-3p, hsa-miR-3928-3p, hsa-miR-6836-5p, hsa-miR-6127, hsa-miR-4646-5p, hsa-miR-181b-2-3p, hsa-miR-520d-5p, hsa-miR-6841-3p, hsa-let-7a-5p, hsa-miR-25-3p, hsa-miR-6506-5p, hsa-miR-8085, hsa-miR-6074, hsa-miR-376a-5p, hsa-miR-4731-5p, hsa-miR-6765-5p, hsa-miR-211-5p, hsa-miR-5582-5p,
hsa-miR-6811-5p, hsa-miR-513b-5p, hsa-miR-6803-5p, hsa-miR-214-3p, hsa-miR-1468-3p, hsa-miR-8064, hsa-miR-6133, hsa-miR-377-5p, hsa-miR-5006-3p, hsa-miR-122-5p, hsa-miR-542-5p, hsa-miR-4524b-3p, hsa-miR-6837-3p, hsa-miR-4795-3p, hsa-miR-6758-5p, hsa-miR-6754-5p, hsa-miR-103a-3p, hsa-miR-548ap-5p, hsa-miR-6878-5p, hsa-miR-4755-5p, hsa-miR-541-3p, hsa-miR-619-5p, hsa-miR-93-3p, hsa-miR-181b-3p, hsa-miR-7157-3p,
hsa-miR-4763-3p, hsa-miR-939-3p, hsa-miR-1249-5p, hsa-miR-939-5p, hsa-miR-4263, hsa-miR-6887-5p, hsa-miR-658, hsa-miR-3175, hsa-miR-520a-3p, hsa-miR-505-5p, hsa-miR-548ar-5p, hsa-miR-8063, hsa-miR-1343-3p

microRNA set: siRNA binding (GO:0035197)
